FBXO2
Homo sapiens, miEAA, NPInter mature

microRNAs (14):
hsa-miR-33a-3p, hsa-miR-195-3p, hsa-miR-664a-3p, hsa-miR-16-2-3p, hsa-miR-889-3p, hsa-miR-7-1-3p, hsa-miR-27a-3p, hsa-miR-27b-3p, hsa-miR-7-2-3p, hsa-miR-34a-3p, hsa-miR-4291, hsa-miR-194-3p, hsa-miR-3145-3p, hsa-miR-138-2-3p
